ZNF467 (zinc finger protein 467)
Homo sapiens, ChEA3 tissue library, ovary

Content: genes co-expressed with the factor in samples of this tissue

Co-expressed genes (300):
FOXO1B, CRHR2, ZNF282, ZNF786, PCDH8, PCDHA9, MAFIP, FOXP4, LRRC4B, REPIN1, CDK2AP2P2, RCOR2, ARX, PRRT4, RPL6P30, NALF2, TLNRD1, CCDC78, PTCH1, TMEM132E, SLIT1, FOXD4, MAG, PRKAR1B, RPS2P48,
VASN, C1QL4, DPF3, HMGB3P2, DUX4L35, NANOGP4, CASKIN1, NME4, ALX4, TMEM270, PLPPR3, PA2G4P2, GRK1, NRXN2, SDHCP4, AC098824.6, MXRA5Y, RP11-549B18.3, OR8K4P, ARHGAP42P2, KCNH2, RP11-364L4.1, Z95114.7, SEPHS1P4, SUPT20HL2,
AC115617.2, RP11-43P8.2, ZNF511, RP5-1059H15.1, VDAC2P1, UBE2V2P3, CD248, AC098817.5, AL034550.1, ISYNA1, KY, FOXD4L1, CTD-2207L17.1, BCL2L10, PTGES3P1, AC018865.5, KCNG3, UGT1A2P, LRRTM1, AC017035.2, RPL23AP3, HNRNPA3P10, ROR2, ZNF687, AC002519.6,
OR13Z1P, RP13-395E19.2, SPATA17, LDB1, RP11-340I6.5, TPM3P2, CBX2, GOLGA6L10, NOC2LP1, PDK2, PTMAP5, CCNG1P1, DNAAF5, KBTBD7, LGALS9DP, GOLGA2P8, AZGP1P2, ADAM24P, C19orf81, SSPOP, GUCY2GP, VPREB3, RAD23BP1, TCEA2, ZNF425,
OR7E41P, AC096664.2, GPRC5B, RP11-472F14.4, GLIS2, AP000344.4, RHBDL1, PAX2, AC007325.1, FLRT1, ZNF784, ANKRD34A, JAM3, PDZD4, RP11-548K12.2, CENPVL3, GLI1, FAM171A2, FBXW11P1, PTMS, ARMC5, TPBGL, HOXD11, KCNC1, PDIA4,
PCDHA1, TLE2, RPL5P7, AC005336.5, RPLP1P13, WNT3A, NOTCH3, KRT18P8, OR52L1, PHGDH, KARS1P1, ZBTB12, TTC36, CMTM5, AC009517.2, FOXN4, SLC29A2, ZNF703, NAA60, RP11-335E8.1, GARS1P1, ADGRB2, CH17-78J1.1, TSC2, VAX2,
RP11-576C12.1, PPY2P, FAM181A, DUX4L33, DPYSL4, RAX2, KRABD3, ANKRD53, RTN4R, RP11-17M15.2, DIRAS1, CDC42EP5, PHC1P1, HS6ST1P1, PHF13, CTNNA2, INPP5J, FCHSD1, KREMEN2, SPSB3, IRF2BPL, ADAM11, PKP4P1, GLI2, EPHB4,
RBMXL3, CHTF18, PCDHA2, MLST8, MIR1915HG, LRRC37A14P, RP4-539M6.18, ST8SIA2, FUS, INTS1, ZNF598, TNRC18, DDX28, CKS1BP6, CD276, USH1G, TMEM132A, RP11-119H12.1, WDR6, CHRNA1, AC007229.3, TYSND1, DTX1, PFN3, RP11-496I2.7,
CHPF, GPR45, RP11-1267H10.2, TELO2, DVL3, RAB40C, KRT18P39, MAPK8IP3, SLC18A3, CCT8P1, CHORDC2P, SLC60A1, TBKBP1, ARHGEF40, TRIL, GDF5, SLC7A8, CCND2, C2CD4C, OOEP, TSSK2, KCP, RPSAP63, FTSJ3, DNASE1L2,
RP11-49P4.7, RP11-20I23.3, KRR1P1, CTD-2651B20.4, CTB-14A14.2, RPL21P5, VWFP1, PTPRS, ZNF540, RP13-13A3.1, PAK4, MEX3A, DLX3, YRDCP1, RP11-697E2.12, GLDCP1, ZNF648, IL18RAP, SEMA3G, GFRA3, KCND3, ESPNL, YRDCP2, RAB6B, LSM14B,
NTHL1, CPT1C, SCARF2, CCDC124, EPN3, PYY, GNB2, KRT18P20, VPS37D, ARHGEF17, HNRNPA1P41, GPR20, ADRA1D, DUSP9, CDK18, SLC31A1P1, EIF4A1P7, BRAT1, TMEM121B, CABLES2, MRPS34, SDSL, ZNF212, MTCO3P40, LA16C-306E5.2,
TCF7L1, XXBAC-B476C20.11, KB-1683C8.1, PAX9, CD300C, RP11-134F2.7, SLC25A6, CICP7, MAN1B1, AP000568.2, B4GALNT4, SHISA5, ALK, RP11-718B12.1, TBL3, NTN3, SV2B, SMARCA4, TMPRSS9, RP5-1099C19.2, METTL26, WDR86, CASKIN2, SEPTIN5, HSPA8P4
